Organism: Mus musculus
Source: Alliance of Genome Resources disease annotations
Evidence codes: IEA electronic annotation; TAS traceable author statement

Associated genes (1):
- Chrna4 (cholinergic receptor, nicotinic, alpha polypeptide 4): implicated via orthology, IEA based on CHRNA4 (Hsa)

Shown not to apply (1):
- Chrna4 : not implicated, TAS (Chrna4<tm1Dra>) PMID:10964949; TAS (Chrna4<tm1Dra>) PMID:12623222

Disease: autosomal dominant nocturnal frontal lobe epilepsy 1
An autosomal dominant nocturnal frontal lobe epilepsy that has material basis in heterozygous mutation in the CHRNA4 gene on chromosome 20q13.
Identifier: DOID:0060682
Synonyms: ENFL1; epilepsy, nocturnal frontal lobe, 1; epilepsy, nocturnal frontal lobe, type 1
Parent terms: is a autosomal dominant nocturnal frontal lobe epilepsy
